# gastric inhibitory peptide signaling pathway

Organism: Rattus norvegicus
Source: Gene Ontology annotations
Aspect: biological process
Evidence codes: IEA electronic annotation; IMP mutant phenotype; ISO sequence orthology

A G protein-coupled receptor signaling pathway initiated by gastric inhibitory peptide (GIP) binding to its receptor on the surface of a target cell, and ending with the regulation of a downstream cellular process, e.g. transcription.

Genes annotated directly (2):
- Gip (gastric inhibitory polypeptide): involved in, ISO
- Gipr (gastric inhibitory polypeptide receptor): involved in, IMP PMID:11014226; IEA; ISO

Identifier: GO:0038192
Synonyms: gastric inhibitory polypeptide receptor signaling pathway; GIP signaling; glucose-dependent insulinotropic polypeptide signaling
Parent terms: is a G protein-coupled receptor signaling pathway
